Organism: Homo sapiens
Source: Harmonizome dataset DisGeNET Gene-Disease Associations
Set type: disease
Association: gene-disease associations curated from genetic association studies
Measurement: genetic association by data aggregation from genome-wide association and other genetic association studies

Genes (19):
- ENG (endoglin)
- MT-ATP6 (mitochondrially encoded ATP synthase 6)
- STN1 (STN1 subunit of CST complex)
- FRG1 (FSHD region gene 1)
- MT-ND2 (mitochondrially encoded NADH dehydrogenase 2)
- MT-ND6 (mitochondrially encoded NADH dehydrogenase 6)
- MT-ND4 (mitochondrially encoded NADH dehydrogenase 4)
- MT-CYB (mitochondrially encoded cytochrome b)
- MT-ND4L (mitochondrially encoded NADH 4L dehydrogenase)
- MT-CO3 (mitochondrially encoded cytochrome c oxidase III)
- MT-ND1 (mitochondrially encoded NADH dehydrogenase 1)
- MT-ND5 (mitochondrially encoded NADH dehydrogenase 5)
- CRB1 (crumbs cell polarity complex component 1)
- CTC1 (CST telomere replication complex component 1)
- NDUFS2 (NADH:ubiquinone oxidoreductase core subunit S2)
- SMAD4 (SMAD family member 4)
- MT-CO1 (mitochondrially encoded cytochrome c oxidase I)
- ACVRL1 (activin A receptor like type 1)
- GDF2 (growth differentiation factor 2)

Set: Retinal Telangiectasia
Link: https://www.disgenet.org/browser/0/1/0/C0154835
